Organism: Homo sapiens
Source: Harmonizome dataset Allen Brain Atlas Prenatal Human Brain Tissue Gene Expression Profiles
Set type: tissue
Association: gene-tissue associations by differential expression of gene across tissues
Measurement: gene expression by microarray

High expression (908):
TXNDC2, IL7, NTMT2, ARFGAP1, OR6V1, TBCCD1, SLX9P1, NUDCD3, PTPRU, MUL1, MYBPHL, GOLGA6L2, PCED1A, RAB4B, MIEF2, SH3BP5L, PROM2, MB21D2, INTS15, PRKG2, CSRP2, FZD4, IL36R, AGO4, ZNF74,
SEMA4C, RASSF2, PRSS23, SYNDIG1, LGSN, TBP, MAPK12, ZNF274, ZMAT2, COQ4, KTI12, STK32B, LINC00574, MAD2L1BP, KLK6, CIAO3, MOK, TBX22, GNB1L, CNBD1, LINC01102, COLEC10, CCDC166, ALKBH4, MYCN,
POLR1C, PWP2, DAB1, GK2, HYAL1, LOC643923, ALX4, LEUTX, TCTN2, ZKSCAN7, TMEM222, NEDD9, HTRA2, CYP2W1, ZNF789, EMID1, MON1A, TADA2B, ALDH3B1, OR8B2, FRS3, SOSTDC1, BLOC1S4, THAP11, UBE2DNL,
SLX9, CD300E, THEMIS2, LINC01003, AP1S1, SIAH1, MTMR9LP, OTOR, SPRR2D, TAL2, KRTAP5-7, TNK2, GZMH, YRDC, RNF25, USE1, ASCC2, ENDOG, WDR20, TMEM62, SLC35B2, MAN1C1, PSD, LINC00339, ZDHHC2,
DAZAP2, KCNQ5, TUBA3E, ANO4, ZNF584, HCG27, FAM174C, LOC90834, SCO2, AQP7, OR6T1, LOC402644, SPRR2C, SFT2D3, LOC649305, ERICH1, SETMAR, TNNI3K, NUP42, POLR3D, ALKBH7, TSPAN14, SEH1L, KYNU, NECTIN3,
RCAN1, DDX4, NAPRT, OTUB1, RNF5, CCDC51, ADAMTSL3, ANAPC1P1, LIMCH1, SPDYC, CADM4, ST6GALNAC4, GSTM2P1, PAFAH1B3, MCRIP1, CCDC28B, ERI3, TRAF4, MRPL44, CTNNBL1, SLC16A13, CLPSL1, PRMT1, CCKBR, MRM1,
EMD, NUDT3, USF1, TET2, SMS, HAUS7, OR2AE1, ZFAND2B, TRAPPC3, LRFN2, RASA3, LPAR2, LRFN1, CCR2, KCTD7, NAA40, TBK1, NSUN6, CCAR2, FNIP2, ARFIP2, PPP1R14C, C1QBP, L3MBTL3, F9,
LINC00265, UBE2L6, ODAPH, LOC100131471, FHIP1B, RNF166, ELMOD1, ARRDC1, HPS6, KRTAP26-1, MROH2A, PNKP, SLC7A5P2, LYSMD2, TUBB4A, ATG13, FASTKD4, RRP9, POU3F3, POU3F1, ELOVL2, CLUHP3, ZFPL1, SNX18, SDHAF1,
SSMEM1, MAFK, CTDSPL, RTL4, ALKBH2, EIF5A, KRTAP5-4, NUBP2, TNFRSF21, INTS12, GNAI1, DUS2, C9orf78, FOXRED1, TUFM, CLDN1, OR2S2, FLAD1, ZNF205, SENP3, COPG2, GABRA4, EIF2B2, WDR70, CCDC192,
COPE, COPG1, MED25, TMEM240, C1orf74, SGCG, MIIP, RND1, NHSL1, KIF18B, PRSS55, RCE1, CITED2, FDFT1, CYB5B, SERP2, MRPL4, KREMEN1, MRPS27, SERPINC1, INTS5, HSD17B7, SPRR2A, KHK, PRPF40B,
TIGD3, MRPL38, BCS1L, CERS4, RAB33A, RC3H2, OR2T1, FOXA3, BID, YLPM1, WDR45, TEDC2, NDUFS3, RNF32-DT, ANKRD34B, SLC61A1, DGUOK, ARHGEF25, ACTR3BP2, CDIPT, ARSK, HSFX1, WDR74, CMC2, C17orf58,
GID8, LRFN4, B3GALT1, ADAD1, JRK, TLE3, LINC01559, PTPRO, TNPO3, SFXN4, LARP6, CCT8, IGSF8, LOC100131943, FDPS, BCL6, LOC100129138, DPYSL2, MRPL14, SRM, TRPC5, PTPN2, ICA1L, TGM7, CHCHD1,
PART1, ZNF689, B4GALT7, ABL2, NELFB, IMP3, PLA2G6, EPS8, PPA2, ZNF428, PRR34, ZBTB34, CYTH2, RHOQP3, TNNT2, NT5M, LOC554206, HERC3, MPG, AIMP2, AXIN1, DCTPP1, EIF2B4, LAGE3, GUCY2C,
DPP3, CCDC69, DLG2, MYADML, NSMCE3, ZNF628, SLC29A4P1, NCBP2AS2, NDUFS2, JOSD2, LINC00482, NKAIN2, NOXA1, SAC3D1, APH1A, SNRNP40, PSPN, ASZ1, PIP4P1, LOC441268, CRSP8P, NCK2, CAPNS2, SPRR2E, ACTL6B,
TSEN2, LINC02907, GSTM2, MPPED1, PVT1, RMND5B, HSD17B7P2, ZNF781, HR, LYPLA2, GPR12, NFKBIE, AP4M1, DTX2P1-UPK3BP1-PMS2P11, EIF6, GPR137, ARPC2, GJC1, LOC729173, LYPD6B, SDK1, LENG1, DYNLRB1, RPRM, CTSD,
SH2D6, BPHL, TMOD4, PREP, STARD3, EFNA3, PDXP, PSMA1, LOC646938, GADL1, DAND5, NSDHL, GPR85, ZNF461, FAM187B, UTP4, CASTOR3P, EXOSC4, BCAS3, QTRT1, VSTM2L, SHTN1, BRME1, GIP, SMYD5,
GET3, GPM6A, RASL10A, CCDC9, ST7, MRPS23, IDH3B, AAR2, ITPR1, GP6, COLGALT2, DUSP4, ZNF414, KRTAP20-3, CPNE8, RBM8A, BAIAP2-DT, PSMB3, LOXL3, OR2L2, BAD, STX5, TLX2, G6PC1, AKR1A1,
FUNDC2, MAN1B1, ACOX3, TRMT9B, MYLIP, ARPC5, PRPSAP2, AP5Z1, CHST12, CREB3, EAF1, COMMD7, KLHDC3, ART5, UTP6, NOP16, COQ3, JMJD7, C1orf159, ARMC5, RAB40C, MED27, NTHL1, AHCY, FAM47B,
ACTR3B, NTN3, KRT74, SUDS3, BORCS8-MEF2B, SLN, PELI1, SLC25A11, KPTN, STK11, IL36G, MTMR14, SPATA18, LCE1F, SSBP3, TDRD7, CLCN7, YIPF3, DHX37, RXRB, IZUMO2, LALBA, C1orf50, GHRH, SNHG15,
TMEM185A, LRIT1, PLG, OR8K5, BCL7B, AKR1C3, HARBI1, TARBP2, APLP1, SAV1, C19orf25, MAP1S, HNRNPL, OVCA2, CHFR, CRK, IGFBP2, ARMCX1, PCID2, SDHAF2, OR2J2, MS4A3, LOC284242, FAM177B, SMG1P5,
PNMA1, MVD, PROM1, C8orf34, OGG1, SLC29A4, TESK2, RUNDC3A, MMP7, DOLK, SCAND1, SCGB2B2, ADISSP, LMBR1L, ZDHHC13, DYNC1I1, FKBP1A, DCTN3, TGIF2LX, MC1R, OR1I1, YIF1B, VPS53, WDR18, PEX5,
MIPEP, EIF1B, PBX1, TSHB, GUCY1A2, CDK5RAP3, MOSPD3, VSTM2B, PPP5C, PLEKHG2, MIEN1, PDCD2L, LMO7, GMPPA, NDRG3, ZBTB7C, ARPC4, ZMYND19, MAMLD1, TCEA2, BBS12, STARD7, LRRC27, ACTR1A, OR5M8,
ZC2HC1A, SPAM1, CYBC1, ARMC6, ZNF444, WHR1, POLR3E, NPY5R, PTK2B, FUBP1, MARCHF9, PFN1P2, LOC642661, ANKRD39, MTFMT, EVPL, FARSA, CCBE1, ASB10, AKNAD1, VARS1, NPFFR1, EOLA1, VPS72, NXNL2,
FAM32A, UCK2, NUDT6, ZNF512, ZFYVE9, TOR3A, MBD1, SH3GL3, UBL4A, CAP2, MTX1, SPRYD4, UBE2G1, SEPHS2, EIF4ENIF1, CCT2, PCYT2, NEURL2, SLC66A1, MOB2, ELL2, SRF, TMEM198, POP7, TIMM17B,
ALAS1, RABL2A, MVK, PTP4A1, ZFTRAF1, MASP2, MPV17L2, OR52N5, RASGEF1C, MRPS2, C17orf100, OR9G1, SLC39A4, DAPK3, WNT11, PPP3CC, CD2BP2, TAS2R4, AKR1C1, PAOX, CENPBD2P, PPIAP31, PTPN9, TMEM200C, SUPT5H,
ZNF622, BRK1, EXOSC5, CLN3, C11orf68, ATP6V1E1, LMO4, SEC24C, MRPS11, KRTAP6-2, TEPSIN, TMPRSS4, KRT24, ARFGAP2, CXXC1, EFNA2, DFFB, UXS1, LMF2, PIAS4, EPS8L3, TMCO6, POLR2J2, VTN, NR2C2AP,
ZYX, ODF1, TRPC4AP, FN3KRP, SLC24A5, MAPK3, CCR3, SAMHD1, MAPK8IP3, ALKBH8, KLHL14, LOC728327, PPP1CA, NDUFA11, LOC100132062, PRR35, LRRFIP2, MED19, PYGO2, RASA1, LOC728739, GIPC1, CCNQP1, DDA1, MAPK8IP1,
G6PC3, MC5R, YJU2B, LHFPL4, LYPLA2P1, KRTAP19-7, FANCE, MRM3, AP1AR, TAPT1, PPIA, MIR600HG, ALDH1A1, C11orf40, ACAT2, PTPN23, NDEL1, PPOX, TTLL11, SSBP2, POU6F1, POLL, PCDHGB5, RUSC1, METAP1,
HINT2, DHRS12, ZNF213, MLX, PRDM10-DT, RABEPK, CPTP, JAGN1, RBM45, GPR161, ULBP2, OOEP, SCRT2, SEMA3F, AP1G1, ZNF705D, SETD4, CNIH3, GNAQ, PLEKHG6, ABTB1, TRUB2, ARL15, WDR25, GALNS,
DRC4, UTP25, RGS8, TMEM183A, CSRP1, FTSJ1, KLF6, NDUFB2-AS1, STXBP2, PPIL2, CD2, PIK3CG, KHDRBS2, YPEL4, PSMG4, TRMT10C, AP4B1, ENDOV, BZW2, DCAF15, GDF1, PEPD, UQCC6, GNB1, LOC387820,
POLD2, ME3, MACROD1, USP20, TINF2, FDXACB1, PSMA7, CLDND2, IGHMBP2, APBB3, FGF5, ATP5F1A, NFKBIL1, TMEM185B, MMP11, CXXC4, AP1B1, EDEM2, KRTAP1-4, RAB39A, TRNAU1AP, GMNC, DYDC1, CTU1, DOP1B,
SREBF2, LRRC14, C9orf40, TMEM70, MEIS3, SERPINA10, NTMT1, FLJ40712, RCC1, BANF1, TAFAZZIN, GABPB1-IT1, BORCS6, COQ6, KRTAP23-1, MED21, TMEM203, DHX30, LOC126170, TUBA3D, GTF2IP1, KEAP1, OR7G3, NDUFV1, FHL3,
DUSP28, PRG3, MUC5AC, BUD23, SIRAL1, PRMT5, SNAI2, TUBBP6, ITPA, NDUFAF2, GPATCH3, ZNF517, ZPR1, RABEP2, SART1, TOMM40, POLE4, ZNF821, WDR54, ADPRS, TRAP1, KAT5, BRD9, ZNF542P, ERAL1,
DOHH, TUBA1A, HDDC3, LINC00526, CDC42SE1, NUDT19, LOC100128108, EBP, MGC2889, IER5L, KRT34, XTBD1, NFIL3, SHISA9, BABAM1, BCL2L1, MYOD1, RUVBL2, PVR, DNAJC14, KLHL22, AGAP2, CAPNS1, MYD88, CTU2,
PICALM, LRRC15, FBXO44, TUBAL3, DBIL5P, ZNF583, TEX11, ZNF747, OR1S2, LOC339352, GABRQ, VLDLR, STAG3L4, MRPL24, CNOT9, KRT31, LILRA4, PYM1, RPAP1, BRPF1, CUTALP, NRBP1, SOS1, ZNF263, SMDT1,
CYC1, ZNF32, GTF2B, CDC123, PSMD13, THAP3, ERCC3, PPID, NOXO1, FLJ13224, CHSY3, MANBAL, TMEM60, DCAF11, OR52N2, ANKH, OR10R2, EIF4EBP1, INIP, SLC52A2, VASH2, LOC389705, USP5, MAP3K3, CORO1B,
SCNN1B, TSR3, GSDME, SEMA7A, RPUSD3, IMPG1, RAD51D, DENND6B

Low expression (579):
ANXA4, GJA1, ITGAV, GRAMD1C, TBL1X, RNASE6, SLC15A3, GINM1, RGS10, TMT1A, SPECC1, C14orf132, PYGL, ACSS1, SLC18B1, KANK1, ACSF2, ANKRD20A12P, CD55, SELENBP1, SAMD4A, HPGDS, TREM2, RASGRP3, PLP1,
HERC5, LOC729305, ADD3, FOLR2, P2RX7, CDK6, VSIG4, ADAP2, FYB1, RAB7B, ITGB2, P2RX4, CENPU, STARD13, CNTLN, MPDZ, MAP3K1, PMP2, CCR1, DYNLRB2, BHLHE41, SPP1, CLTRN, KIF1B, ECHDC2,
KL, TRPC6, BCHE, CTSC, PSMA3-AS1, DHRS3, ITGA6, CA14, PDGFRB, PALLD, CASP4, AIF1, NBPF8, ABHD3, TNS3, OLFML3, FOS, COL5A2, MT2A, SLC38A3, NR3C1, VWA5A, CREB3L2, ANKRD20A8P, ELF1,
MATN2, MNDA, SSPN, CALCOCO2, C1R, C3AR1, VASN, LRBA, SVIP, APOBEC3F, VAV1, LMO2, DOCK1, LRIG1, SAMSN1, MCM3, SPARC, HRH1, COL8A2, MERTK, LAPTM5, BCAN, TMEM54, CFAP300, C5,
EEPD1, CD74, TESC, USP18, FAM107A, RASSF4, HLA-DRA, EFHD1, TST, SCRG1, OVOS1P, HCLS1, MORC4, FCGR3A, ACAP2, PTN, SLC12A7, PDPN, SLC7A8, C1QB, NEFH, APBB1IP, FILIP1, ACOT13, AXL,
NTNG1, DNMT3A, CHODL, DGKB, SLC7A11, BCAR3, CASP5, ZCCHC24, HEYL, CAVIN2, RBBP8, ANGPT1, PRKG1, GLIPR1L2, RHOQ, FNDC5, C1QA, CYTH4, KRR1, LOC727799, NOTCH2, MLC1, ZFP36L1, SRPX, IL6ST,
APOC2, EDNRB, PLCE1, IL17RB, FANK1, PRRC2C, CCDC121, PIPOX, STXBP5L, GXYLT1, ADARB2, LPAR4, SLC13A5, NBPF11, CTSK, PPIC, BAG4, ANAPC16, NRP1, ZEB1, TYROBP, PTAR1, BOC, NPTX2, MOV10,
MGMT, FAT1, CYBB, FBLN5, TCEANC2, NXT2, PARP4, ZFP36, ANO6, PTPRG, SCPEP1, AJUBA, SORD, IFI44L, SLCO2B1, RASAL3, DACH1, RASGRP1, NID1, AVEN, PDE11A, SERPINF1, ROR1, RGS3, SLC9A9,
APCDD1, FCGR1BP, ATP1A2, ARHGAP10, SIRPA, TRPS1, HBB, KCTD8, SLC16A3, CPQ, SLC12A4, SLC2A5, TNFRSF11B, CREBL2, PWWP3B, TSHZ1, SAMD9, RXRA, DRAM1, MGST1, INPP5D, TP53TG1, NQO1, VANGL1, WHAMMP3,
NINJ1, OAS3, OMG, RHBDF2, PCDH18, IRAG1, ARHGAP26, LINC02381, CX3CR1, HMOX1, STEAP3, TMEM91, PBX3, FCGR1A, H2AJ, CD302, RGCC, CA12, SWAP70, RBMS3, BTN2A2, GYG1, PTGS1, LITAF, BTG2,
LRRC34, JAG1, QKI, PLAAT4, TPCN1, NFATC1, VWF, CNN2, IKZF1, TFEC, MARVELD2, AHNAK, MYOZ2, ERBB2, SNX2, CLEC18B, CCL3, CCN2, ATP8B4, LY86, NEK7, HBZ, GPX8, CRNDE, NBPF3,
PGM3, GNG12, GALC, FAM171B, HSP90B1, VCAM1, NDE1, TLR4, CD300A, TGFBR2, MT1B, MRAP2, C3, TMTC4, KLHL42, LY96, B3GLCT, PCLAF, EVI5, CMTM5, SOX9-AS1, HRK, PEG10, PPP1R3G, P2RY12,
LAMC1, TMEM132E, TOR4A, MTM1, VMA21, PLSCR1, SLC7A7, COL20A1, RAB31, ASPM, PAICS, CLDN10, ANKRD20A3P, WBP4, GPR34, TIPE2, PLXDC2, TBX2, CFI, AFAP1L1, ERBB3, MT1H, LST1, PHLPP1, CASP7,
EVI2A, ZFHX3, MT1E, SLC2A4RG, ARHGAP11A, STK26, RFX2, MT1L, IL17RA, SOX9, TCEA3, SPICE1, STX16, ZWINT, LINC00687, ARHGAP42, GRAMD2B, CALU, LOC341378, CEBPD, ADGRG1, PDLIM3, SMIM10, MTMR11, GEMIN5,
MX1, HBG1, TCF7L2, IQGAP2, RAC2, LIMA1, LOC100131294, CYBRD1, NMNAT1, THBS2, BST2, KRTCAP3, CCNE1, CCDC8, ATP2B4, LIMS1, PTPRR, ARSL, SFXN5, PAM, FPR1, GIMAP1, PLCB4, IFI27L2, COL3A1,
SMIM3, EFEMP1, NBPF10, CALD1, F2RL2, TRAK1, HLA-DPB1, HEPH, JCAD, BDH2, HES1, SLC1A3, PTGR3, IGFBP1, PARVA, SOX2, RCBTB1, PDK4, TEAD1, ZFP36L2, IGIP, ANGPTL2, ARHGEF37, ALOX5AP, RAB13,
PIP5K1B, COL1A1, AR, PLOD2, NUSAP1, TGIF1, RHBDF1, EPAS1, SUCLG2, OLIG2, PIK3C2A, ANXA5, CCNB2, PON3, NSRP1, ST6GALNAC1, CAMK2D, SCAF11, SOX2-OT, ETFB, NEK2, BCL2L2, TACC1, RBPMS2, RHBDL3,
RAB34, EVA1C, SLC2A1, LOC100128239, IFI30, KLF15, HSPA2, HNMT, GM2A, S100B, RAD51B, PTTG1, SEMA5A, ZMYM4, SOCS1, PDE8B, RGS1, ADAMTS5, SLC24A1, PCDH9, ANKRD20A9P, RFTN1, GLI3, DOCK8, PLEK,
TTYH1, GIMAP2, SILC1, SGO1, GFAP, AEBP1, LOC646890, PGCKA1, UTRN, PLAAT2, KCNJ10, CLEC4A, UGT8, PLCG2, NBPF15, PTTG3P, A2M, HSPB1, WWTR1, INKA2, MAGEL2, PRR5L, ENTREP1, NKX2-2, MT1M,
RIPOR2, RAPGEF4, COLEC11, PPP1R3B, PCGF5, AHSP, HLA-DPA1, KDSR, SPARCL1, MGC16275, SYNPO2, HAVCR2, PAIP2B, TLE1, TRIM14, RFTN2, TOP2A, NIBAN1, GIMAP8, ADM, CFH, PDGFRL, PYCARD, PHLDA1, RUNX2,
FN1, PRLHR, FAM124B, ATXN3, KIF11, PPP1R3D, CD99, MIR7-3HG, RNF144B, SQOR, CGNL1, WASF2, TRAF3IP3, TBX3, SCLT1, ELN, GALP, KCNH8, ADRB2, CHST9, GLI2, ABCC9, SLC6A12, CDCA8, CTNNB1,
HEY2, SH3RF1, MSI2, PAG1, TRIL, MND1, FCGBP, SLC25A18, OLR1, MT1G, SPTY2D1, ARHGAP29, S1PR1, TTYH2, NOTCH2NLA, IMPACT, DLC1, SMAD5, KIF20A, BEND7, DLGAP5, MTND4P12, SCARF2, THSD7A, MANEA,
NEXN, SNTG1, SNTB1, AHSA2P, IFIT2, ANKRD20A13P, IL13RA1, HMCN1, ZNF790, TMEM51, PARP9, GLG1, ACAD11, ZC3HAV1, CPAMD8, PLD1, RNF128, CRYBB1, SLC38A6, METRN, LRRC36, PTTG1IP, NKAIN4, CIMAP3, SALL1,
SIPA1, EMP2, GMNN, PDK1

Gene list: outer CP in posteror frontal cortex (motor cortex)
